# Vulto-van Silfout-de Vries syndrome

Organism: Rattus norvegicus
Source: Rat Genome Database disease ontology annotations
Evidence codes: ISO sequence orthology

An autosomal dominant intellectual developmental disorder characterized by delayed psychomotor development, poor expressive speech, and behavioral abnormalities that has material basis in an autosomal dominant mutation of the DEAF1 gene on chromosome 11p15.5.

Genes annotated directly (1):
- Deaf1 (DEAF1 transcription factor): ISO from OMIM; ISO from ClinVar PMID:23020937

Identifier: DOID:0070054
Synonyms: autosomal dominant mental retardation 24; autosomal dominant non-syndromic intellectual disability 24; IDDISBAS; intellectual developmental disorder with impaired expressive speech and behavioral abnormalities, with or without seizures; INTELLECTUAL DISABILITY, AUTOSOMAL DOMINANT 24; MRD24
Parent terms: is a autosomal dominant intellectual developmental disorder
